Gene set: GCM1
Species: Homo sapiens
Database: Harmonizome dataset JASPAR Predicted Human Transcription Factor Targets 2025
Description: glial cells missing homolog 1 (Drosophila). This gene encodes a DNA-binding protein with a gcm-motif (glial cell missing motif). The encoded protein is a homolog of the Drosophila glial cells missing gene (gcm). This protein binds to the GCM-motif (A/G)CCCGCAT, a novel sequence among known targets of DNA-binding proteins. The N-terminal DNA-binding domain confers the unique DNA-binding activity of this protein. [provided by RefSeq, Jul 2008] (NCBI Entrez Gene Database, 8521)
Link: https://ncbi.nlm.nih.gov/gene/8521
Set type: transcription factor
Association: target gene-transcription factor associations predicted using known transcription factor binding site motifs
Measurement: association by computational motif search

Genes (1557):
SERPINF2, ECHS1, ASMTL, TSPY10, UBE2Z, KRTAP5-11, SCO2, MRPL41, PXDN, DMTF1, PRR22, POLL, ADRB1, CIB2, TCP10L, MYPOP, NUDT19, SEMA7A, SHOX, IQCC, LAMP1, IDH3A, QTGAL, ARRDC1, ATP6V0A1,
H3C13, POTEI, TSPYL2, NCS1, VAMP7, MYZAP, FBP1, GDNF, ARPC4-TTLL3, VARS1, H2AC11, STX1B, C1QL4, PRR20E, LPCAT1, PCDH8, CDC42BPG, DNER, RBMXL1, KYAT3, SYP, OXCT2, TRIM36, KANK4, SCAF1,
GTPBP10, FOXO4, MAFB, ALX3, WNT4, HES4, BTAF1, PCDHB16, HSF5, DIS3, BAD, ROCK1, PRKCSH, CORO7-PAM16, HNRNPLL, SLC9A5, H2BC4, LRP3, AQP12A, DIAPH1, PPP1R35, EGR1, TESC, ABLIM2, GPS2,
BCL11B, SOX7, MCEMP1, PRDX5, GYG2, QSOX1, ACR, KCNIP4, CPEB4, CTDP1, IQSEC2, TIMM9, H4C15, ING3, TPRX2, FOXI1, POU3F1, TGFA, CGREF1, PANK3, FZR1, FCGR2B, BRMS1L, HMGCLL1, SBNO2,
DAZAP1, CCN2, CA2, SLC6A4, SHKBP1, CMC1, MAGEA2, AADAT, CHRND, OR51V1, SPOP, CCDC74B, RAB11FIP2, CHEK2, GLS2, PGP, COCH, ETNK2, ZNHIT3, ANKHD1-EIF4EBP3, ALPP, ZBTB46, NHLRC1, TMEM38A, ZBTB21,
FASN, NELFA, TTLL8, LAP3, SPACA5B, EXOC3L4, CHKB, CEBPA, SPANXA2, GAL3ST3, TTLL10, CYFIP1, KANK1, OXLD1, CCDC137, ERCC6, MNX1, DKK3, PCDH9, SGSM2, CH25H, LRFN2, UGCG, OMP, CRACD,
AMPH, TMEM26, EEF1D, TJP1, ZNF837, ZNF670, ABCB6, EPHA1, DNAJC25, DNAJC25-GNG10, RASGRF2, KDR, PRKCA, PRRG3, UBE2L6, C1QTNF5, CATSPER1, ACAN, RHPN1, CD151, TRIM25, TRIM11, SLC1A5, H3C7, SLC25A37,
PHLDB2, MPV17L, EPHA8, FGF20, SPPL2A, OR2W1, EMC9, SPRYD3, CAMKMT, PREPL, PRRT1B, ZSCAN18, ZFYVE28, CLASP1, CYP2W1, PPP2R3B, FAM227A, MUC5AC, CRABP1, BCLAF1, DNAJA3, HYLS1, AK8, EN1, RABAC1,
ONECUT1, ZNF14, CFAP73, BID, ELAC2, TLCD2, ZZZ3, RBM23, MAN2B2, TSPY8, TSPY2, TSPY4, TSPY9, ECI2, GBP4, RAP2B, GPT, YPEL3, RNF157, COL18A1, ZNF267, SPATA31C1, SMIM7, ACBD3, TAFA5,
NR1H4, CCM2, MADCAM1, PCYOX1L, PDCL, SP8, RNF141, MAGEA6, BOK, GATC, TRIAP1, COL24A1, KMT2E, PDCD2, CWC22, KLF14, ISY1-RAB43, TRMT112, H2BC12L, ZDHHC21, MRNIP, MED12, SYT5, CBX8, ALDH18A1,
TMEM132A, PAX2, RASSF3, PLGLB1, GLIPR2, EGR2, RPL18A, COA4, PPIF, TXNDC16, POLR3B, SPRN, PADI6, CACNA1H, BARHL2, SLC25A19, MPZ, MTMR6, CD6, TMEM185B, ZFP41, DEFB103B, PIDD1, NAGLU, OR2T34,
MYL1, LNPEP, TBX2, UMAD1, OXCT1, TRIB2, FCGR2C, FGD1, INTS2, TNFRSF14, USP48, PEPD, REPS1, DZIP1, CAPN5, ALKAL2, SMIM29, KIAA1671, TTC3, CRYGB, TSHZ3, H2AJ, PCSK4, ACADSB, NCKAP1,
ACADL, PDE8B, REEP6, TRPM2, RPL15, EFNA1, RACGAP1, PHLDA2, COPS2, C5AR2, SNRNP25, PILRA, MYOM2, DAPL1, CNOT2, PARG, TIGD6, MOCOS, SSH1, TMEM147, UBFD1, EARS2, MCFD2, EOMES, MKNK2,
OR7G1, GMDS, AURKAIP1, NAA11, PANX2, HOXA4, FIRRM, TNRC6C, TAC3, LAS1L, HSD3B7, METTL1, KRTAP11-1, SRFBP1, SDF2L1, LDLR, HCFC2, TMPRSS9, LMNA, DENND11, DRAXIN, NHSL1, MAGEC2, CSAG3, JPH1,
SOCS3, FAM163B, CHPF2, SLC7A5, SLC66A2, BTBD1, PIANP, DCAF12L1, METTL8, TMEM237, C1QL1, GSDMD, CSF2RA, KYAT1, TOR2A, PNPLA5, CEP104, FRAT1, SCARA5, FGF5, DYNLT2B, CCDC97, CPVL, POLD1, SIK3,
EAF1, ENTPD2, TDRD7, ABHD18, MRPL14, HERC5, CRACDL, RFC4, PRAME, TFF2, CASK, LIN7C, SAMM50, MAP2K7, TRIL, MPPE1, RAET1L, TRIM47, KCNG2, ANKHD1, SLC29A2, PPIG, HSBP1L1, NGLY1, PKMYT1,
FAM174C, SDK1, LHFPL3, DDX55, TSPO2, FLCN, ALDH6A1, RNF167, SLC25A11, SYCE3, NLRP4, TREH, RNF223, CHURC1-FNTB, EHD4, SOX18, ICMT, CYB5R1, BPY2C, COMMD3-BMI1, TRNT1, SLC6A9, PKN1, SEC22C, OR13C9,
DCAF12L2, MAFK, ACD, SPNS1, DESI2, IFITM5, SMIM10L2B, PTPN3, PALM2AKAP2, NKAIN4, ARFGAP1, TMC6, MLXIPL, NLRC5, BPNT1, SNCG, HSD17B4, RPL10L, SH3D19, TADA3, PIP5KL1, GPATCH8, RALGPS2, MCUR1, GRPEL2,
STIMATE, STIMATE-MUSTN1, ZNHIT2, ZNF799, NEXN, HSPD1, ADCY5, ORMDL1, SESN3, SH3GL2, RGS12, KANSL1, HUWE1, SPANXA1, PRKRA, ZNF516, U2SURP, MIEN1, NXN, LTF, LYN, FAIM2, ITGB2, NUDT17, TIMP1,
ARMCX5-GPRASP2, CCDC6, GABRB1, GABRA4, TRIR, CA12, TMEM45A, NEUROG1, ANO1, CD8A, NTAN1, KMT2B, ZNF675, KLHL34, RGL3, PKIG, ROGDI, RHBG, TBCC, FAM111B, UBA52, TMCO5A, FAM131B, CTSG, PAOX,
MMP9, MRPL30, GNG3, PDZK1IP1, IFT46, RUNDC3A, KRTAP1-1, POTEB3, PLIN1, C2CD4C, NDUFS8, SFSWAP, POU2AF3, SUMF1, CHLSN, UBE2E2, DMRTC1, PTDSS1, MTERF3, SLC39A2, PCDHGA5, SPATA25, REC114, SMCO2, MTA3,
HS6ST3, GRINA, SUN1, SHCBP1L, ZBTB32, PDLIM1, ABHD16A, RNF170, CACFD1, HOOK3, SPIN4, TCF25, TXN2, ETV7, DACH1, NFKBIE, ARHGAP31, ARMC12, MED25, TAF1C, SAA2, UTP25, ZFP3, PPM1N, LILRB2,
PLA2G15, FXR2, ZFX, NCBP2L, LRRC38, MSL3, LIN9, SEZ6, ZNF678, HOXA13, JPH4, PIK3R1, NFIL3, GALNT1, DOCK10, ELAVL1, CTPS2, BAIAP2, SESTD1, MRPL33, PYCR1, IDNK, ANKRD44, PSAT1, ZNF676,
RPS15, KRTAP1-4, CCDC89, PIGR, SWSAP1, ANKRD37, TTYH3, TRPV5, SHISA9, LARP4B, DENND10, VAX2, GALNT15, CCR3, KRTAP1-3, DACT1, RTN4R, THRSP, ZNF732, ADAMTS5, GALNTL6, CHORDC1, CD99L2, ZNF124, COTL1,
GAGE12E, GAGE12F, DOCK2, GAGE12C, GAGE1, GAGE13, GAGE12H, GAGE12J, GAGE12D, GAGE12G, GAGE2E, GAGE2A, ZNF599, ITIH4, KCNAB3, MMRN2, FAM234B, MATCAP2, HCAR2, CEP152, C1D, ARHGAP10, PDHX, GJB3, TUBB4A,
KRTAP9-3, CTAGE8, RPL26L1, CCDC18, SSX2IP, GNG10, RAB6B, CYB5A, BTBD17, ABCB8, HSPB9, GALC, FAM131C, TRMT13, RNF182, ZNF281, ZXDA, CCDC85A, CCDC68, STEAP3, U2AF1, NRCAM, CYBC1, ABCA3, TIMCC,
IL11RA, ARHGEF3, XCR1, SP3, KANK2, ABHD15, LONP1, CATSPERD, IL7R, SYMPK, SKOR2, VAMP2, TMPO, ZNF764, BIN2, RAB12, ICA1, GABRB2, LAIR2, HMMR, SFXN3, ZNF443, CERS1, MPL, SCRT1,
SLC5A1, SLC1A2, BLOC1S4, HOXC8, PRAG1, ZNF197, SPDYC, CARMIL2, TBC1D7, DHRS13, PWWP2B, CDKN2C, PLIN5, APOC3, NXPH4, TMEM134, OR1D5, FNDC10, FUCA2, SBF1, P2RX6, ZNF841, THBD, ZNF432, THSD7B,
ITPKB, F7, CMTM4, CD55, EGLN1, ZNF564, MARCHF6, ADSS1, GOT2, HCFC1R1, ACBD6, ZNF829, ZNF568, ZNF626, CALY, FAM50A, DND1, NSRP1, OR2T5, DUSP11, CD24, AURKB, IER5L, KAZN, DNHD1,
GRHL1, SCLY, GRIA1, FBXO10, TFAP2B, PLPP4, DPYS, TKFC, OR10H1, ARPP21, RPL26, CTSF, CYP4X1, TIMP2, BHLHE23, PTPRU, LSM14A, HAPSTR1, NLRP5, NDST2, RASGEF1C, XNDC1N, HDAC2, SLC45A4, PNMA8A,
TRIM27, KDM4B, IER2, STX10, MEIS3, TMEM50A, RSRP1, CEP85L, LINGO3, SRD5A2, GPRASP2, NUDT3, TSPAN9, HCK, TENT5A, ZNF382, OR2Z1, NHLH1, FLT4, ZDHHC12, ZNF43, CT47C1, ARMC6, HMX3, ASPNAT,
SMAD5, MRPL13, TPM2, GLDN, MEGF8, NPPA, ZNF555, SEC14L2, PUDP, UNC5A, PCDH7, NDUFAF6, CAMKK1, HLA-DMA, SH3PXD2B, CD300LG, RNF225, DENND4C, COX7A1, RICTOR, KCTD13, SLC8A2, JMJD8, CHAC2, CEP15,
FSTL4, AFF2, PRDM16, UGT1A8, ZDHHC7, SUV39H2, ZFR, VWF, UBXN10, DEF8, FARSB, COL9A2, ZNF503, EDAR, SSTR2, SLC38A8, SPATA32, SCNN1G, ENO1, SON, GPR75-ASB3, UACA, TOMM22, KCNQ5, SRRM5,
VCY1B, L2HGDH, DMAC2L, THAP6, MCAM, POM121L12, ACTL10, KCND1, CD27, RND2, VAT1, CNOT6L, TRIP6, AQP6, SLC2A4RG, LPIN3, MSANTD2, NOSIP, GLYAT, CTDSP1, ASB10, FBXL16, PCYOX1, SGSH, AQP3,
CITED4, RNF216, SMIM17, RAP1GAP2, SLC33A2, RCSD1, RRAS, EXOSC4, VDAC1, LNPK, FBLN7, LZTS2, ASZ1, SKAP1, IL21R, SSTR5, COL12A1, FES, OSBPL5, B3GAT2, ASB18, ZDHHC8, CUL9, MTHFD1, EIF4E3,
ITIH6, CRHBP, POLR1D, HSPBP1, PAX3, CDR2L, CDPF1, TTF1, ARHGEF7, UBALD1, PKD1, LRRC73, AFG3L2, MATK, RGMA, ZNF823, ZNF684, A4GALT, CYB5R3, TBC1D3G, FLII, PEX11A, WDR93, PLEKHG4B, CDH9,
GIT1, DPEP3, AIFM2, PTAFR, ZNF25, SLC28A3, ZNF572, CLCF1, ATP13A1, UCN3, BPHL, CIMIP2B, POFUT1, CHRDL2, PLXDC1, SCN5A, IKZF5, GOLGB1, CAPN3, AS3MT, DCAF5, LSM12, CXCL16, ORAI3, GFOD1,
PRKAG3, C1QTNF4, LAMC3, RABGAP1L, TRIM29, BCL7B, XTBD1, TLCD4, SLC6A3, SLC16A14, CCDC185, B3GLCT, METTL24, HLTF, ABHD17C, OXSM, CDC37, HOXA1, PHRF1, THAP11, ACP6, ZNF641, EEF1A2, RCAN1, SARAF,
STX7, ITGB8, OR51Q1, RBM15B, TCTA, GLT1D1, KCTD14, IRF2BP1, ZBTB25, SLC6A16, RALGAPA2, BMPR1A, PLCXD2, MRPS2, ZNF101, STARD3NL, GPR139, SETMAR, HMGXB3, BRINP1, FOXE3, CLEC18A, NDUFA13, TSSK6, PIGP,
HHIP, NT5C2, RORA, MAP2K5, ANKS3, MRS2, DNAAF8, ACADS, RAB6A, ZNF497, ELMOD2, OPN1LW, AK1, PRCP, POFUT3, PLCD3, NR0B1, MLLT6, NIN, TMEM170B, CXCR4, POLA2, IRF3, SMPD2, SGTA,
NSMCE3, HIBADH, PPP3CC, SOX10, CRYGC, HSPA12B, CFAP418, PRSS50, PRR7, CIMIP3, USP37, SYTL4, ADAMTS17, ASB6, TMEM121B, EIF2AK4, EMC2, ARHGAP39, OBSCN, SYNJ2, GSTT2, SMARCA1, IL36A, KRTAP10-5, TMEM229A,
COL8A2, RPF2, COX6C, NACC2, NKX6-2, FRAS1, DMAP1, PRRC1, SCYGR2, FBXL15, CDC16, YAP1, ABHD12B, NXT1, PNO1, TAB1, TXNDC15, P2RY4, SLC35E4, EIF4G3, CSHL1, ALOX5, PKP2, TAGLN, TCF7L2,
ABCC8, EGFR, CCAR2, CHADL, LAMA4, EDC4, CLDND2, IL32, OSCP1, PTGDR2, TMEM158, POLR1G, UFSP2, CFAP96, DNAI3, ANK1, LCE1B, DERL3, SMIM38, BTBD6, KRT15, TMEM130, CAV2, POLGARF, SRRD,
HPS4, SCO1, ADPRM, IDH3G, TACC3, ATP6V0A2, U2AF1L4, YPEL4, SLC25A35, OR8B4, WEE2, PRPF40A, FADD, SSH2, SRMS, SRSF11, LRRC40, PDIA2, TREM2, ZNF483, CCNYL1, MRPL38, SPRY2, FMR1NB, EIF4ENIF1,
MAPK1, LCN12, FOXE1, SUGP2, CACNB4, IRX1, EVPLL, ZDHHC11B, GALNT11, CCNY, PRSS36, MBTPS2, NUDCD2, TBL2, RHOT2, GDI1, TRAF3, RFX8, ZNF277, NPBWR2, ATXN2, NFYB, MAMLD1, DHFR, NPRL3,
EIF3H, ARNT2, FXYD6-FXYD2, SLC38A6, TRMT5, MOG, GTF3C4, ZNF16, GZMM, TMEM151A, REXO2, SH2D3C, PKNOX1, SH3BGRL2, GJB2, CCDC22, UBA2, TRIM42, LPIN1, RUFY4, JAKMIP1, STAU1, KIAA0586, MOGAT2, ENO2,
CNTN5, ALX1, CLDN3, MYO1F, INPP5E, SFXN4, HOMER2, NPRL2, DCTN3, EIF4G1, ACAP2, SGCB, CCDC177, KIAA1549, APCDD1L, ANXA7, GAN, RPL7, NR1H3, EEF1AKMT3, SLC25A22, PRR23B, LY6G5B, CNBD2, SAFB2,
PPM1E, AP2M1, MAP3K9, ADISSP, KLK1, VGF, TSPOAP1, PODNL1, TSG101, TRIM71, SH2D2A, CFAP97D2, CPA1, PCP2, PPP1R9B, CHST9, ZMYND10, NME3, LCA5, COLGALT1, WASHC1, CRADD, GAB2, MOGAT1, CBX7,
PIBF1, GK, TCL1B, IFT70A, IFT70B, CHRNA3, PTGER2, SLC5A8, SHISA6, ZNF705G, NECTIN4, EVL, ANKRD13A, KATNB1, ASF1B, SLC7A6, TMED2, SLC2A1, ODAD4, SPINDOC, APOA2, PCDHAC2, ZNF677, INO80, H2AC14,
H2BC14, ANKRD62, TNS1-AS1, HIPK2, KCNK15, POLE4, CCDC159, SPINK14, GBE1, SEMA4G, TMSB4Y, NR2E3, PABPC1L2A, ABCC6, DNASE1L3, DHX9, PRLHR, NCBP2AS2, PABIR2, CNOT12, CCDC3, PROC, GPRIN1, FDFT1, SLC25A10,
LSP1, DENND4B, TWF1, RPL12, LRSAM1, ADO, RASIP1, IQCJ-SCHIP1, SGPP2, VGLL4, LEUTX, RPL11, ABCD1, KCNH8, GRAMD4, PPIA, HELZ2, CALML5, WASF1, CDC40, WDR27, ADHFE1, DUSP12, EID2, NOA1,
RBKS, LY6H, MRPL40, ANKRD36, MED18, DSC3, ARHGAP9, JARID2, TMEM121, LXN, SERTAD4, TMEM14B, HRH3, CHMP4B, SLC22A23, CAPZB, RPP30, THRB, NAB1, FANK1, DHX32, PRR23A, HOXC4, AMIGO1, CBFA2T3,
BHLHE41, ETV3, SCML1, STAB1, HLF, PAAF1, CDC42EP1, GBX2, CDK2, FTCD, ALG11, LCE1F, SLIT3, TMEM53, MYD88, CEP295, PPDPF, SLITRK1, COX6A2, CD101, PFKFB4, CAPN10, INSR, TIRAP, CLEC16A,
CDR2, RFNG, RIPK2, SEL1L2, PANO1, ZSCAN9, NRN1L, GOLGA8A, SNTA1, SGSM3, KRABD5, SPECC1, ENKD1, AUTS2, STK4, NAT9, SLC38A12, TMC7, COL8A1, CELSR2, THOC5, PDGFA, SLC14A1, UNC119, ATG4C,
AXL, SKOR1, OR10S1, CCDC8, FAM90A1, FBF1, ZNF93, NOL9, MMD, AJAP1, TGDS, MKX, SMARCD2, RHBDD1, PCSK2, DCTN2, ZC3HAV1L, RNF217, SRRM2, PYCR3, S100A6, GOLGA7, CEP192, SERP2, ATP1A3,
MTG1, PAGR1, RIOX2, PPARA, UQCC1, TRAPPC5, FBXO44, TJAP1, ATP9A, ARID3A, TCL1A, MROH5, RAB38, NAT14, DTD2, TMT1B, DUSP6, MRPL24, PRAMEF20, TINF2, LRRD1, PPFIBP2, PCDH11X, PCDH11Y, SMIM21,
CFAP92, ZNF212, ZDHHC23, OR10V1, TMPRSS6, BLOC1S5, TSTD1, DNAH1, MSLN, PSME3, PIWIL2, MED22, RPS6KL1, AFF4, ANKRD12, HTR6, MN1, ZNF584, BEND7, HEATR6, REEP4, ARHGEF10L, NLRP3, HMX2, NCAPG2,
AJUBA, ZNHIT1, MRPL37, MAZ, ZC3H11C, MARVELD3, PRTG, NCOA5, CLEC4D, TRIM21, TNFSF12-TNFSF13, WNK3, DOK7, FAM120AOS, PPFIA3, CDC42BPB, ACOX1, TEN1, CSDE1, RNF208, PRELID3B, TCHP, NALF2, MTFR2, DEFB118,
ABHD6, CIDEA, ENOX1, DNAJB7, CEBPB, SMARCD1, CASTOR2, SPDYE10, HOXD9, CAMSAP3, JAK3, KCNIP2, SLC25A15, PRPF38A, TRIM58, IL25, LMNTD2, GOLGA8G, TCEA2, ATF6B, B4GALNT1, FGF18, GPR150, HRURF, GJE1,
IL27, PXK, CCDC200, RASL11A, VPREB1, LTBP1, GOLGA8R, GOLGA8K, TAC4, TMC2, NDC1, MCAT, PARM1, GNA14, SIM2, CPXM1, C1QTNF1, SHE, PRR18, SLC25A1, HASPIN, PPP6R1, BTBD9, ARHGAP42, CCL4,
FANCD2OS, MMEL1, DNAAF2, SH2B1, CAMTA1, DHDH, POU3F3, GPD2, KCNK9, KCNG1, EXOSC1, ZDHHC16, SYCE1, FOXI3, SULT6B1, AGAP3, DLX4, TAF7L, ALDH3A1, INKA2, ACOT7, ABCC10, ARHGEF25, ANKS1A, TAF11,
BPI, GRM3, PTPRF, RPS11, BRICD5, FANCC, RHOA, CCKBR, PTGS1, TEAD2, CEP170B, MAPK8IP1, MYH1, HIVEP1, LIN52, EN2, LRIG1, MARVELD1, NPTX1, SAMD14, HUS1, UBL4A, CPNE4, SOS1, FBLIM1,
FAM151A, KCNJ12, AKAP7, ESYT1, ZC3H10, OR8D2, ZNF100
